Organism: Homo sapiens
Source: Harmonizome dataset HMDB Metabolites of Enzymes
Set type: metabolite
Association: protein-metabolite associations by manual literature curation
Measurement: association by literature curation

Genes (34):
- CPT2 (carnitine palmitoyltransferase 2)
- PNLIPRP2 (pancreatic lipase related protein 2 (gene/pseudogene))
- LIPF (lipase F, gastric type)
- MOGAT2 (monoacylglycerol O-acyltransferase 2)
- LPL (lipoprotein lipase)
- APOB (apolipoprotein B)
- PNPLA4 (patatin like domain 4, phospholipase and triacylglycerol lipase)
- APOE (apolipoprotein E)
- LIPC (lipase C, hepatic type)
- APOC3 (apolipoprotein C3)
- MOGAT3 (monoacylglycerol O-acyltransferase 3)
- LIPA (lipase A, lysosomal acid type)
- LIPE (lipase E, hormone sensitive type)
- PNPLA3 (patatin like domain 3, 1-acylglycerol-3-phosphate O-acyltransferase)
- PNLIPRP1 (pancreatic lipase related protein 1)
- CETP (cholesteryl ester transfer protein)
- MOGAT1 (monoacylglycerol O-acyltransferase 1)
- DGAT1 (diacylglycerol O-acyltransferase 1)
- APOA4 (apolipoprotein A4)
- APOA1 (apolipoprotein A1)
- PLB1 (phospholipase B1)
- CPT1A (carnitine palmitoyltransferase 1A)
- MTTP (microsomal triglyceride transfer protein)
- APOA5 (apolipoprotein A5)
- MGLL (monoglyceride lipase)
- CPT1B (carnitine palmitoyltransferase 1B)
- LIPG (lipase G, endothelial type)
- P4HB (prolyl 4-hydroxylase subunit beta)
- SLC27A1 (solute carrier family 27 member 1)
- CD36 (CD36 molecule (CD36 blood group))
- CES1 (carboxylesterase 1)
- DGAT2 (diacylglycerol O-acyltransferase 2)
- CEL (carboxyl ester lipase)
- PNLIP (pancreatic lipase)

Gene list: TG(18:3(9Z,12Z,15Z)/15:0/18:4(6Z,9Z,12Z,15Z))
Link: http://www.hmdb.ca/metabolites/HMDB55156
